Organism: Homo sapiens
Source: ChEA3 tissue library, fibroblast
Content: genes co-expressed with the factor in samples of this tissue

Co-expressed genes (300):
EXOC3L4 LILRA2 MAST1 HTRA4 OLA1P2 XKR9 ZNF670-ZNF695 MAGEA10 CCDC30 ADGRF2P BPIFB1 LINC02898 SLC9A4 GGT6 NLRP12 SUCLG2P4 IYD REXO1L1P RD3 KCNB1 RP11-809N15.3 KIR3DX1 SNTN TMC2 FAM153B
DOCK8-AS1 C4BPB WDR87 NIBAN3 NLRP8 EFCAB5 NPFFR1 DCDC1 SRARP PLA2G4E CACNB4 HES2 ASPA OR7E94P CTCFL CDC20B KCNT1 PSPN PDE6A CDH8 TMPRSS13 OTOA RP11-586D19.1 SERPINA10 PCDH11Y
LYL1 TMEM116 FRRS1L SPATA6L RP5-1000K24.2 FYB2 PCDHA9 SPN CYP1A2 PRKN ADGRD2 TCAM1P CIROZ SVOP GABRA1 GOLGA8J ADRB3 SLC6A10P SPMIP8 CLNK ANKLE1 CCDC122 OPRD1 EYS PATE4
RHBG MEFV RP1-274L7.4 SH2D3A IKZF3 GYG2P1 L3MBTL4 GSDMA AP002962.1 CFAP107 DUX4 ZNF843 DNM1P46 SLFN12L C2orf81 SLC25A41 GEMIN6 CFAP221 MTCO1P53 SLC19A4P NICN1 RP11-428G5.7 TMC7 ERICH3 PLEKHD1
CARD14 TDRD12 ZBP1 TAS2R4 LDHAL6CP NLRP4 PTK6 ITGAX ATP10B UNGP1 CCDC88B APOBEC3A COL28A1 RP11-574E24.3 SLC3A1 RP11-74M13.4 ACSBG1 CD38 TGM6 NMNAT1 RP11-307A17.2 HTN1 SNX18P12 NANOGP1 MYO15A
AC083899.1 AARD KCTD19 NCMAP KCNA7 CLEC6A DNAJB13 AL354822.1 PADI4 KCNH5 RP11-153M7.3 FBXO46 SLC22A7 TMPRSS2 ATP6V0D2 RP11-536C10.3 PRAMEF33 AC060834.2 SRRM4 ADH4 FAM221A ADGRG2 OCLN FAM47E RP11-58E21.1
AKR1B15 POU2AF1 UGT2A1 PRRG4 HEATR4 NPFFR2 U40455.1 RPS6KA5 AC009299.4 KLB AC110926.4 RP11-209M4.1 PRLHR BDH1 EEF1A1P26 KLRD1 ARHGAP15 TNRC18P3 CEACAM22P LAX1 CYP4F11 ASRGL1 OR4A14P UNC80 GPR157
RADIL CFAP91 FAM227A GADL1 OTUD6A RPS6KL1 NAP1L6P NOTCH4 ZDHHC8BP L2HGDH ANXA13 ONECUT3 MTCO1P24 DPYSL5 PNCK ACSM2A TMPRSS11BNL FAM197Y8 CTSLP2 HSH2D NEIL1 PTPN7 UPB1 SYT17 TTC7B
VSX1 SOX7 AC156455.2 CFAP69 LILRA6 DHFR2 RSU1P2 ARHGAP42P5 CACNG8 SLC15A2 SLC14A2 ZNF101 CES3 ASIC4 AC008694.3 R3HDM2P2 SLC47A1 ABC7-42418200C9.1 GIMAP2 KLF2P4 CR1 MRO RDH16 CIMIP5 C1orf87
SPATA31D1 CATSPERB STAC2 CA5A OR10V3P PKHD1L1 WDR59 HAMP HERC2P8 RP11-417L14.1 ZNF704 DGKB RP11-484L7.2 STK33 TTC22 AC008072.1 DNAAF1 USP49 CFAP97D1 ESR2 SLC26A8 CTD-3088G3.8 RS1 SLC12A1 SENP2
TMCO5B MC2R TRAF3IP3 MYLK3 TMPRSS3 WDR73 PXMP4 TCF23 KCNAB3 ADAM28 HRH4 MANSC1 ANKRD36BP2 VSIG1 MZB1 PLEKHG7 SLC24A4 RP11-820K3.3 ABCA13 PAX5 ABCC13 ITPRID1 RP1-217P22.2 INO80C CRX
PCDHA4 LPO RP11-1223D19.5 DUSP8P2 RP11-362F19.2 ACTR3BP6 BSN YWHAQP5 IQCF3 ADGRF1 RFX6 GPR65 SACK1F PROP1 GOLGA2P11 GSTA10P RP5-837O21.2 ZNF793 MDS2 CHGB SDR42E1 ELMO1 ZNF471 ENPP7 GPR45

Transcription factor: LMX1B (LIM homeobox transcription factor 1 beta)
